Transcription factor: ZBED2 (zinc finger BED-type containing 2)
Species: Homo sapiens
Database: ChEA3 tissue library, cervix
Content: genes co-expressed with the factor in samples of this tissue

Co-expressed genes (300):
BNC1, RP11-402P6.12, STEAP1B, ADGRF4, RPS26P4, TGFA, RSPO4, C1orf116, ARB2BP, RAB38, KDF1, EFNB2, BEX1, PTBP3, PPP1R14C, F3, FLRT3, DCBLD2, CDH3, S100A14, GALNT3, COL22A1, ELAVL2, LAMC2, RPSAP52,
RGS20, RPL7AP28, LAMA3, CDC50B, KCNQ5, QRFPR, CGB8, OR2W3, FGFBP1, BMAL2, FAM3C2P, STEAP1, FGF5, C14orf39, SERPINB7, INPP4B, EVA1A, GPR87, ALDH1A3, ZNF732, TBX18, S100A2, SERPINB5, GABRA5, APCDD1L,
MATN3, GINS1, PCNPP3, CTSV, HSPE1P3, AC087762.1, CTCFL, ITGB6, CYP24A1, MYH16, ASIC2, MYO1B, CDHR1, SH2D5, CPNE4, GPR180, EMB, MRGPRX3, ZNF878, GPAT2, STK24P1, AD000091.3, NRCAM, ALCAM, PPIAP9,
TRNP1, ARL4C, RP11-478C6.6, ANKRD20A10P, BEX2, LHX1, MAJIN, OVOL2, RIPPLY2, BNIP3P17, ITGA6, TFPI2, RP11-83M16.3, SORCS3, PTHLH, IRF6, BCRP4, BNIP3P4, VEGFC, COL17A1, MRPL30P1, PPP4R4, ESX1, HMGA2, NET1,
ACTBL2, PNLIPRP3, FBXL21P, WIF1, HMGA1P1, GS1-44D20.1, SLFN13, FDX1P1, TP63, MOB3B, CST6, BMS1P15, NETO1, GYG1P1, RMI1, LRRC8C, GYG1P3, C18orf54, HMGN2P31, GOLT1A, ACTG1P11, ACTG1P2, GJB2, CAV2, CTSC,
B3GNT5, PHYHIPL, PTPRZ1, NKX1-2, PLPPR5, INSYN2B, ARHGAP29, CTC-454I21.3, AFAP1L2, HTR7, VSTM2L, NKX2-4, CDS1, RP11-1070B7.2, KRTAP2-3, HNRNPA1P8, MBOAT2, TSPAN1, YWHAZ, RP11-85G20.2, TMEM125, ITCH, LHX6, EPCAM, CYP2J2,
TSPAN16, THBS1, PRNP, XDH, SLITRK6, KRT19P1, SERPINB2, RP11-420K14.3, PRR18, CGB7, RBM46, BMS1P13, ANXA2, HNRNPA1P26, ARSI, CYCSP39, CAMK2N1, LL0XNC01-221F2.2, OCIAD2, UAP1, LNX2, HCG4, NHLRC1, EDARADD, FAM3C,
P2RY2, SDR42E1, NAA50, PSMC1P9, BIK, NAA20, AC079776.4, GSTP1, ANXA8, HSF2BP, CDC42, CAV1, TUBAL3, BLCAP, DUX4L34, ZNF560, GPR19, RPL36AP15, SPCS3, EEF1A1P27, EEF1A1P1, ARF6, ARMC10P1, CYGB, C7orf57,
PSPC1P2, ARHGEF35, GCNT1, PTPN1, AJAP1, FLRT2, CXorf49, CXorf49B, SUPT16HP1, GCK, SOX9, DCK, HTR1B, NPBWR1, XIRP2, SLC2A9, RBM11, CLDN7, ZNF518B, IGKV1OR-2, GSTCD, CD2AP, ANXA3, TJP2, AC008522.1,
EMP1, FOXD1, MTSS1, KLF7, IGFBPL1, PFN2, HNRNPA1P33, LPAR3, PAK2, OSTF1P1, CXCL1, ALOXE3, TMA16P1, VAPB, FERMT1, FHOD3, CTB-60B18.15, CDK15, GALNT14, PCDHAC1, MAP3K9, MMP1, HNRNPA1P63, TEX30, FST,
ARL6, CRYBG1, AC004556.1, NIPAL1, TNFRSF6B, EPHB2, RP11-665C16.9, DSG2, WNT9A, SDC4, CNTNAP3P2, CGB2, RP11-196I18.3, IGF2BP2, NDFIP2, IL36G, ETS1, ELOVL4, ANXA2P1, EXOC5, AC005336.4, ELK3, AC097711.1, KHSRPP1, SEC14L2,
SERPINA5, TMEM171, WNT7A, BTBD7, EHF, RP11-295P22.2, SELENOT, SOX15, PALM2AKAP2, RAB22A, B4GALT5, IFNLR1, PDLIM1, GJB3, STK24, PI4K2B, UGCG, AL590763.16, MAGEE1, HAS2, ZNF542P, CDCA4, STK39, CLDN12, SSR3
